COVID19-Orf9c protein host PPI from Krogan
Homo sapiens, Enrichr library COVID-19 Related Gene Sets 2021

Set type: gene sets from coronavirus studies: infection signatures, host interactors and screen hits
Resource: https://maayanlab.cloud/covid19/

Genes (26):
- WFS1 (wolframin ER transmembrane glycoprotein)
- TMED5 (transmembrane p24 trafficking protein 5)
- FAR2 (fatty acyl-CoA reductase 2)
- TMEM97 (transmembrane protein 97)
- NDUFAF1 (NADH:ubiquinone oxidoreductase complex assembly factor 1)
- SCAP (SREBF chaperone)
- TMEM39B (transmembrane protein 39B)
- ACAD9 (acyl-CoA dehydrogenase family member 9)
- NLRX1 (NLR family member X1)
- ECSIT (ECSIT signaling integrator)
- UBXN8 (UBX domain protein 8)
- GHITM (growth hormone inducible transmembrane protein)
- TAPT1 (transmembrane anterior posterior transformation 1)
- RETREG3 (reticulophagy regulator family member 3)
- PIGO (phosphatidylinositol glycan anchor biosynthesis class O)
- BCS1L (BCS1 ubiquinol-cytochrome c reductase complex chaperone)
- GPAA1 (glycosylphosphatidylinositol anchor attachment 1)
- ABCC1 (ATP binding cassette subfamily C member 1 (ABCC1 blood group))
- F2RL1 (F2R like trypsin receptor 1)
- NDFIP2 (Nedd4 family interacting protein 2)
- ERMP1 (endoplasmic reticulum metallopeptidase 1)
- SLC30A6 (solute carrier family 30 member 6)
- PIGS (phosphatidylinositol glycan anchor biosynthesis class S)
- ALG8 (ALG8 alpha-1,3-glucosyltransferase)
- DPY19L1 (dpy-19 like C-mannosyltransferase 1)
- NDUFB9 (NADH:ubiquinone oxidoreductase subunit B9)
